Organism: Homo sapiens
Source: Harmonizome dataset MiRTarBase microRNA Targets
Set type: microRNA
Association: target gene-microRNA associations from low-throughput or high-throughput microRNA targeting studies
Measurement: association by data aggregation

Genes (1):
TRIB2

Set: hsa-miR-1297
microRNA 1297. microRNAs (miRNAs) are short (20-24 nt) non-coding RNAs that are involved in post-transcriptional regulation of gene expression in multicellular organisms by affecting both the stability and translation of mRNAs. miRNAs are transcribed by RNA polymerase II as part of capped and polyadenylated primary transcripts (pri-miRNAs) that can be either protein-coding or non-coding. The primary transcript is cleaved by the Drosha ribonuclease III enzyme to produce an approximately 70-nt stem-loop precursor miRNA (pre-miRNA), which is further cleaved by the cytoplasmic Dicer ribonuclease to generate the mature miRNA and antisense miRNA star (miRNA*) products. The mature miRNA is incorporated into a RNA-induced silencing complex (RISC), which recognizes target mRNAs through imperfect base pairing with the miRNA and most commonly results in translational inhibition or destabilization of the target mRNA. The RefSeq represents the predicted microRNA stem-loop. [provided by RefSeq, Sep 2009] (NCBI Entrez Gene Database, 100302187)
Link: http://mirtarbase.mbc.nctu.edu.tw/php/detail.php?mirtid=MIRT007038
